Factor: HST4 (NAD-dependent histone deacetylase HST4)
Species: Saccharomyces cerevisiae
Database: ChIP-Atlas target genes
Method: ChIP-seq peaks within 1 kb of the transcription start site, averaged over public experiments; at most 1,000 genes are listed

Genes ranked by mean peak score (122):
- YLR162W (uncharacterized protein)
- YLR161W (uncharacterized protein)
- YLR159W (uncharacterized protein)
- YLR156W (uncharacterized protein)
- RRT15 (Rrt15p)
- YNR077C (uncharacterized protein)
- PTR3 (Ptr3p)
- CDC14 (phosphoprotein phosphatase CDC14)
- YPL060C-A (gag-pol fusion protein)
- YJL114W (gag protein)
- YJL113W (gag-pol fusion protein)
- YHL009W-B (gag-pol fusion protein)
- YHL009W-A (gag protein)
- YER138W-A (uncharacterized protein)
- UBP9 (putative ubiquitin-specific protease UBP9)
- YAP3 (Yap3p)
- YLR154C-G (uncharacterized protein)
- TAR1 (Tar1p)
- YHR219W (uncharacterized protein)
- YFL068W (uncharacterized protein)
- YER190C-B (uncharacterized protein)
- ATP1 (F1F0 ATP synthase subunit alpha)
- YAR009C (truncated gag-pol fusion protein)
- YPR158W-A (gag protein)
- YOR142W-A (gag protein)
- YOL103W-A (gag protein)
- YMR051C (gag protein)
- YMR050C (gag-pol fusion protein)
- YML045W-A (gag protein)
- YLR256W-A (gag protein)
- YGR161C-C (gag protein)
- YGR038C-A (gag protein)
- YER160C (gag-pol fusion protein)
- YER159C-A (gag protein)
- YDR316W-A (gag protein)
- YDR098C-A (gag protein)
- YBR012W-A (gag protein)
- YLR035C-A (gag-pol fusion protein)
- YPR158C-C (gag protein)
- YPR137C-A (gag protein)
- YPL257W-B (gag-pol fusion protein)
- YPL257W-A (gag protein)
- YOL103W-B (gag-pol fusion protein)
- YML040W (gag protein)
- YML039W (gag-pol fusion protein)
- YLR227W-A (gag protein)
- YLR157C-B (gag-pol fusion protein)
- YLR157C-A (gag protein)
- YJR027W (gag-pol fusion protein)
- YJR026W (gag protein)
- YGR027W-A (gag protein)
- YER138C (gag-pol fusion protein)
- YER137C-A (gag protein)
- YDR365W-A (gag protein)
- YDR261C-D (gag-pol fusion protein)
- YDR261C-C (gag protein)
- YAR010C (gag protein)
- YRF1-4 (Y' element ATP-dependent helicase protein 1 copy 4)
- YHL050C (uncharacterized protein)
- YGR161C-D (gag-pol fusion protein)
- YFL066C (Y' element ATP-dependent helicase)
- YBR012W-B (gag-pol fusion protein)
- YPR137C-B (gag-pol fusion protein)
- YLR227W-B (gag-pol fusion protein)
- YJR028W (gag protein)
- YJR029W (gag-pol fusion protein)
- YGR027W-B (gag-pol fusion protein)
- YNL054W-A (gag protein)
- YGR038C-B (gag-pol fusion protein)
- YPR158W-B (gag-pol fusion protein)
- YML045W (gag-pol fusion protein)
- YDR316W-B (gag-pol fusion protein)
- YHR214C-C (gag protein)
- YHR214C-B (gag-pol fusion protein)
- YDR365W-B (gag-pol fusion protein)
- YDR098C-B (gag-pol fusion protein)
- GCD6 (translation initiation factor eIF2B catalytic subunit epsilon)
- YNL054W-B (gag-pol fusion protein)
- YOR142W-B (gag-pol fusion protein)
- YLR464W (uncharacterized protein)
- YEL077C (Y' element ATP-dependent helicase)
- YEL076C-A (uncharacterized protein)
- YEL076C (uncharacterized protein)
- YPR203W (uncharacterized protein)
- YHR218W (uncharacterized protein)
- YFL065C (uncharacterized protein)
- YLR159C-A (uncharacterized protein)
- YLR157C-C (uncharacterized protein)
- YLR156C-A (uncharacterized protein)
- YLR154C-H (uncharacterized protein)
- YNR075C-A (uncharacterized protein)
- PAU6 (seripauperin PAU6)
- PAU18 (seripauperin PAU18)
- ESF1 (pre-rRNA-processing protein ESF1)
- PAU9 (seripauperin PAU9)
- PAU13 (seripauperin PAU13)
- YBL113C (uncharacterized protein)
- YBL112C (uncharacterized protein)
- YDR262W (uncharacterized protein)
- YGL204C (uncharacterized protein)
- YPR202W (uncharacterized protein)
- YHL049C (uncharacterized protein)
- YFL064C (uncharacterized protein)
- YBL111C (uncharacterized protein)
- YPR158C-D (gag-pol fusion protein)
- NDJ1 (Ndj1p)
- YER189W (uncharacterized protein)
- YHR054C (uncharacterized protein)
- CUP1-2 (metallothionein CUP1-2)
- CUP1-1 (metallothionein CUP1-1)
- RHB1 (putative GTPase RHB1)
- YPR204W (Y' element ATP-dependent helicase)
- YLL067C (Y' element ATP-dependent helicase)
- YLL066C (Y' element ATP-dependent helicase)
- YML133C (Y' element ATP-dependent helicase)
- COS3 (Cos3p)
- COS2 (Cos2p)
- YFL067W (uncharacterized protein)
- TEF2 (translation elongation factor EF-1 alpha)
- TEF1 (translation elongation factor EF-1 alpha)
- YNL284C-B (gag-pol fusion protein)
- YNL284C-A (gag protein)
